# dinucleotide phosphatase activity

Organism: Xenopus tropicalis
Source: Gene Ontology annotations
Aspect: molecular function
Evidence codes: IBA biological aspect of ancestor

Catalysis of the reaction: a dinucleotide + H2O = 2 mononucleotides.

Genes annotated directly (1):
- enpp1 (ectonucleotide pyrophosphatase/phosphodiesterase 1): enables, IBA

Further genes annotated to more specific terms (3):
- nudt17 (nudix hydrolase 17)
- nudt6 (nudix hydrolase 6)
- nudt12 (nudix hydrolase 12)

Identifier: GO:0004551
Synonyms: nucleotide pyrophosphatase activity
Parent terms: is a pyrophosphatase activity
Child terms with annotated genes: NADH pyrophosphatase activity (3)
